Gene set: Fatty Acids Cause Oxidative Stress and Mitochondria Decline in Aging
Species: Homo sapiens
Database: Enrichr library Elsevier Pathway Collection
Set type: genes taking part in a curated pathway
Resource: http://www.transgene.ru/disease-pathways/

Genes (12):
- SREBF1 (sterol regulatory element binding transcription factor 1)
- UCP2 (uncoupling protein 2)
- LDLR (low density lipoprotein receptor)
- PPARGC1A (PPARG coactivator 1 alpha)
- GPX4 (glutathione peroxidase 4)
- SLC27A1 (solute carrier family 27 member 1)
- PPARA (peroxisome proliferator activated receptor alpha)
- GPX1 (glutathione peroxidase 1)
- SLC27A4 (solute carrier family 27 member 4)
- NFE2L2 (NFE2 like bZIP transcription factor 2)
- NCF1 (neutrophil cytosolic factor 1)
- NQO1 (NAD(P)H quinone dehydrogenase 1)
